superficial stratum of r8Lim
Mus musculus (genes given as human orthologs), Harmonizome dataset Allen Brain Atlas Adult Mouse Brain Tissue Gene Expression Profiles

Set type: tissue
Association: gene-tissue associations by differential expression of gene across tissues
Measurement: gene expression by in situ hybridization

High expression (1324):
MYO1A, RADX, IER3, SCAND1, TIMM21, RPS19BP1, ATP4B, GSC, EIF4ENIF1, ALMS1, HAL, ARL14EPL, RCSD1, SEC14L4, CSNK2B, TVP23A, PEX14, MFSD8, TAS1R3, ZNF511, ITGAX, TMPRSS5, TJAP1, EP400, METTL14,
PFN2, HIKESHI, LRP3, HOXC6, LRRIQ3, PSMB9, COX11, SOWAHD, EHMT2, FAM171A2, SI, MTIF3, C5orf47, CCDC68, TACR2, TRMT10A, BNIP3, NFE2L2, ARHGAP23, MIEN1, SMIM20, DRC3, TBC1D2, UCP1, REEP4,
AGFG2, ARB2A, TNNI1, ACO2, MOGS, MARCHF2, RAB32, PIP4P2, GOLT1A, PRDM4, WDTC1, AGPS, ELMOD2, GPR18, MRPL12, HSD17B7, TRAPPC2L, GPR157, SLC2A6, MED23, CHRNA10, CATSPER2, FAM169A, P2RX3, TMEM231,
CYP2U1, TERB2, S100A5, BFAR, ANKRD49, DOK4, RNF181, TEX26, NUP160, SKP1, SLC24A1, HOXC10, IPO8, CAVIN1, EIF4B, ARL6IP6, PKN1, CPNE1, QTRT2, STK35, GNE, TM2D1, KLHL40, STPG3, CDX2,
IL21R, KLRG2, CSTF1, EPC2, PFDN2, MAT1A, HTRA3, C18ORF21, ASPG, VTA1, CCDC83, TREX2, USP12, MAGEA11, SERTAD2, PRSS41, PPP2R2B, GIP, CDKN2D, CBLIF, IL18BP, SYK, POPDC3, RNF208, ATP23,
APOA4, PFDN1, AANAT, PYCR3, ST6GALNAC1, SERTAD1, MRPL45, FEZ2, SAMD3, HAPLN1, UBTD1, ACR, SIT1, MTPAP, NBEAL2, SLC2A8, RPL35A, ZC3HAV1L, GYS1, CYP4F2, TSEN54, RARRES1, MARF1, MRPL20, TXLNG,
HAPSTR1, RAB2B, ZNF559-ZNF177, BOLA3, CDC34, TNFRSF13C, ECSCR, FBXO5, TAS2R16, MYH13, BCL7B, CAMKMT, NUAK1, POLM, PRRG2, CDKL4, PTER, KIFC1, RBCK1, EIF6, AAMDC, ADAMTS3, RGS19, FASTK, SYT3,
MRPL58, ARHGEF18, ZDHHC6, DCN, KLK8, SMIM1, TAS1R1, RALBP1, LSM4, OSTF1, DHRS7, TPGS1, ACTRT3, LSM1, CDK2AP1, MRPS22, GLS, CPLANE2, NAA10, STAT1, GPR108, ADAM9, MYBL2, BCKDK, CD22,
OAS1, LAMB3, PAQR3, NUTF2, BBS7, ERBB2, CPLX1, FLNC, KRT13, JAKMIP2, PTRH1, DDHD2, C1QTNF12, LSM3, LRRC30, DUSP22, SCFD1, DDX28, CCT8L2, ZFAND5, DCAF15, WNT10B, ADAD2, HSPB2, DMAP1,
ZNF444, DUSP28, LYSMD1, CHST9, RFC1, SLC60A2, DNAJC15, HARS1, ACSL6, UBE4A, INSRR, PAM16, MVB12A, KARS1, FAM227B, NGDN, OR11A1, PGAP4, WDR81, FKBP3, ADPRM, NUDT21, HEXIM1, LRP5, VPS53,
GZMH, CBX3, PGAP3, CCDC32, MPND, ZNF446, PIK3CG, PPP2R5B, APOBEC4, MRPS21, ELOVL2, SOX5, SETBP1, SMCR8, SGCA, GHRH, PRXL2B, MALL, CD79B, TMEM79, KHK, RIOK3, SPATA9, SPINT4, VAC14,
CAMK2G, FANCE, SEPTIN14, UBE2V1, TPRA1, PAFAH1B1, CAPN1, ARL14EP, FSTL1, RTN3, CHRM2, CYP2R1, ASB6, MFSD6, DENND2C, XDH, TRIM6-TRIM34, CISD3, LCOR, HSPA14, LIMK2, TMEM147, SGO1, MS4A6A, NOD1,
RRP12, ERBB3, MPDU1, GPR183, FFAR4, DNAAF5, NDUFB4, SYNCRIP, ATMIN, SOCS5, RGSL1, NAALADL1, DBP, ATP5IF1, PAIP2B, WDR4, RPP30, PRSS56, B3GNT8, DYNLT1, CCR5, ISG20, BDKRB2, HEBP2, THOP1,
SDF2, GMNN, CDNF, SLC44A3, LOC390937, SLC27A4, RAB22A, WNT8B, SLC16A6, STRIP1, COX5A, MRPL39, ZNF420, MAB21L3, ZCCHC2, TAS2R1, ATP9A, DCUN1D4, NARF, SLC39A4, ACER2, USP35, SMIM19, VPS37A, ESS2,
OAZ2, TFPI, INTS1, CCR6, CSNK1D, GNAT1, ACRBP, NDUFB10, B4GALT5, UBXN11, CYB5R1, CTCF, BFSP1, MIDEAS, FGF18, CDYL2, MOS, ZNF519, BRMS1L, PNPT1, TMEM50B, RUNDC1, ZNF24, WDR31, ZNF2,
EIF3B, SIAH3, FAT1, SPTLC1, EML4, NCCRP1, KPNA7, GSTM4, DNAJB8, INSR, ADORA1, DNAJA1, TUBD1, UNC5B, KLHL27, LGALS8, GLB1L, GPT, KRT28, SNORC, CCDC186, SCRG1, GPR137, DHRS1, PAQR7,
WDR89, SH3BGRL, IRF6, PLAAT3, DDX27, IL7, SLC15A5, LRP2, TASP1, AKAP10, MYO1G, DPAGT1, LIPI, TRAF1, ABCA7, RAB7B, NIPAL1, CPVL, PEX5, MME, STOML2, MYH4, BRAT1, LIAS, TMEM273,
PYROXD2, TMEM267, CHMP1A, INIP, E2F6, ERBIN, DET1, NOP14, FGF21, GUCD1, LRSAM1, C1orf35, ATOX1, CDCP2, EDARADD, DOK3, MRPS18B, CCL19, CISD2, ADRA2C, LCK, KIF3B, TMC3, TBPL1, WDFY4,
OR13G1, SLC11A2, TC2N, ANKRD27, IRF2BP1, ITSN1, TOPBP1, NFX1, MBNL1, EHD4, STAMBPL1, ZMAT5, IMMP2L, KMT5C, SPMIP9, TEX264, NSUN5, FGFR1, ASXL2, GMFB, COPS7B, FNDC11, NEUROG3, SVIP, GPSM1,
HERC6, UTP6, CPN2, NCOA7, BMP6, RND3, SLC6A14, PDILT, FBXW8, BID, OOSP2, IL17F, DCK, TSLIG3C, SFR1, ADAM7, KLC2, LAT2, WDFY3, AMN, DGAT1, PPARGC1B, PELO, ST3GAL3, AFP,
DOCK8, MRPS5, ANKRD13C, UROS, AHNAK2, NAA60, DNAJC25, ARL6IP1, SLBP, PARP3, KLHL24, CMTM2, AP1AR, RNMT, CD151, ADAMTS17, KRT25, TSKS, ST3GAL1, GLI2, MOAP1, TTC3, STMN3, TGM1, RP1,
HIBCH, LIN28A, ISG15, TMEM9B, CLUH, NDUFA12, LDLRAP1, PROSER1, FBXW10, MFAP1, SBNO2, CIAO1, INTS6, CDKN2AIP, ASXL1, ORC1, NUFIP2, RFT1, EVI2A, TCF7L1, PKD1L3, RAB6B, PHB2, ZNF8, RASSF9,
DMRT3, SCYL1, OR4C3, BRD8, RBKS, CSPG4, ZAR1, ZNF691, ANXA4, RGL2, ENTPD2, NINJ1, RIGI, AMFR, BLMH, CCR7, CFAP52, GBA2, GAS1, HCCS, ADAMTS2, ST6GALNAC4, BACE2, MYH14, LGALS3,
ELAC2, H2AZ1, TTI2, MANBAL, B3GNT4, SLC26A6, PIP4P1, URB2, LRRC14, CORO1C, FZD8, METTL24, CAPRIN1, GNG3, SART3, GARIN2, BEND5, HLA-A, PTGES3, MIA2, MTRES1, CMTM4, AIF1L, RIN2, PDZD7,
FMO3, ALOX5AP, MAP3K11, TMEM80, C1orf56, SCAPER, UIMC1, STBD1, MRAP2, F13B, CMC2, DUS1L, THEM5, TOMM20, PICALM, PLA2G4D, GDI2, NOXRED1, PEX6, MAGEB1, CDCA8, SLC35G1, TAF1B, SPATA13, TCIM,
HNRNPH2, TAT, RALGAPA1, SLC9A8, CABLES2, SUDS3, ANAPC1, CASKIN2, HECTD1, GMDS, SIGMAR1, RDH14, UFSP2, DHRS11, COL4A3, PCDHB2, NFIL3, CFAP276, CFAP300, DDIT4L, PRKCI, SMAD6, UBE2F, FBXO31, PPP4R1,
BCL9L, PCBP3, SNX20, NPAS4, ATP6V1D, C19orf53, TRPC4AP, CD70, TSC22D1, SCEL, NEU2, NR1H2, HAUS1, SAXO6, RNF213, SLC12A8, CENPF, ABCA5, CEACAM19, LHX4, USP48, RFTN1, MRPS10, NHERF2, HFE,
ACKR4, CHST4, DEPTOR, ITPR2, UBE2L6, SPIN4, CEP192, NUP43, RARS1, C4orf51, LARP4, GUK1, CDYL, ADH5, LRRK1, SOX13, SERPINA3, CYP4F8, LOC100129361, FOXI1, TBCB, DLAT, KCTD9, P2RY2, PPL,
ZNF208, SCRN3, WDR1, ZNF276, MAFG, OLFML2B, RADIL, FDXACB1, KNOP1, SECISBP2, PHF6, CLCN6, DSC1, RAD21, CYB5B, GOLGA4, CFAP298, TTC9, SCN8A, TWNK, DAP3, QRICH2, CACNG2, POLR2A, DYNLT2B,
CTDNEP1, FBXO24, GHITM, SKA2, IL15RA, SIAH2, EIF2B4, LOC728763, TMEM140, UGT8, PLEKHA1, EIF5B, MYH10, ENKD1, OPA1, LPCAT2, ILRUN, PCYOX1, QDPR, TM9SF2, SBNO1, NUDT4, FBXO46, SLC4A2, NTF4,
SLC41A3, MRPS2, DLX2, HMX1, MS4A13, RHOF, SLC7A2, ZNF706, METTL21C, DEF6, GBF1, VPS37B, RAB40B, APPBP2, TGM4, PPHLN1, ANKRD33, NYAP1, SCN4A, FKBP11, MRPS11, AGAP1, CXCL16, MMP15, MOB3C,
AQP9, BBIP1, FASN, COMTD1, TRIM72, KLC1, CSNK1G3, EVPL, FDXR, ASCC2, GHRL, TMEM42, TRIM35, TRPM5, AFF4, OR51T1, TUSC2, BCAM, SEMA4A, LIPE, B2M, IWS1, PACSIN2, RAD54B, JUND,
RFK, CHD4, FNTA, FBXL18, KLHL21, TFB1M, LGALS1, NAT9, TMA16, ZFYVE9, ACTR1A, KIF26B, DDT, CFAP221, NRF1, PCDHGB5, MS4A7, ATXN3, IL17RC, HTRA4, ADAD1, IDNK, KASH5, TRIM2, CYP4A11,
IL17RB, SLC35A5, ALDH1A2, TMEM117, COL4A4, PRRG1, YAP1, COPS9, BSCL2, OGFOD2, FBXO2, POLR2F, GBGT1, SERPINA6, TUBB4A, EPC1, DCAF10, UGP2, METRNL, STN1, GPR22, UTRN, GLTPD2, TCIRG1, RPRD2,
CDK16, INAVA, SNRPB2, INO80D, ZNG1A, CFAP299, CNIH1, IMP4, SETD7, SMPX, SLC17A8, TALDO1, TAP1, PI4KA, LAP3, CMAS, CCR3, THRSP, TPX2, PEBP1, ARHGAP35, SLC10A3, KDM3B, XKR9, ZIK1,
NOL7, WDR5B, CLEC4F, CCDC126, RIBC1, CPSF3, MINAR1, ZMAT1, LRRC75B, PHLDA1, IL12RB1, OR9Q1, DLX3, POGLUT1, TPRG1L, MRPL34, REEP6, C8orf33, KCNH2, BCL2L12, CCDC22, AEN, SCN9A, SCAMP2, SLC38A7,
SNIP1, CSRNP1, EID3, ARAP3, CCNA2, DDX25, PNKP, RO60, OR2C1, G6PC2, RPS18, GPR63, ISY1-RAB43, GPR84, RNF168, TRIM47, PSEN1, MRPL52, MRC1, MECR, TMCC2, MOV10L1, HOXC13, TIPRL, KIF6,
IDUA, E2F4, HAUS8, CHCHD10, LUM, P2RX5, PPP2R2A, BABAM1, GLUD1, HPD, RXRB, SEMA6B, MARVELD2, TREH, DRC5, ASTE1, MRPS35, KCNE4, STAR, RYK, SEC16B, HECW1, SMG9, ADAMTSL5, GCKR,
CYTH1, SGCB, VPS4A, NDST4, PDIK1L, VDAC3, PLBD1, DAD1, DLX1, LETM2, G3BP2, ZNF146, PNKD, PILRB, RSAD1, MAPKAPK5, TSTD1, SCRN2, MGME1, A4GNT, SLC5A1, NARS1, CAPN13, NLRC3, MRPS18A,
HDGF, MGAT5, C3orf62, ABCA3, MAP7D1, ZNRF2, TMEM106A, FAM199X, MROH6, PRKCZ, IL22RA1, YWHAH, SLC10A1, DFFA, SLC4A9, NUDCD2, VEPH1, NEK5, MGARP, GFOD2, CLDND2, SAR1B, TIGD3, TNFRSF21, HEBP1,
RUFY1, LARP4B, PSTPIP1, UFC1, ZNF764, TMEM242, COPA, LSG1, C3, POLR1B, NSD1, CUL4A, TP53BP2, PDHB, CD302, WWC2, NOL3, MAPRE1, GLE1, BCL2, FBXO6, DOK5, BCAR1, SLC19A2, ENGASE,
LGMN, TFAP2A, MYL6, GPX7, TASL, DNAI7, CCR4, ARMH3, PRELID3B, PIGA, MRNIP, CALML5, BTRC, SMURF1, SERPINB2, BCAT1, PFN3, SNAP91, C6orf136, CARMIL2, CNTNAP4, LCP2, APH1A, HABP4, PHOSPHO1,
CARF, CUEDC2, TK1, EPGN, VIL1, RGS6, ARMCX1, HTR7, MZB1, CHGA, DDX19B, HADHA, GGN, TMEM26, APLNR, ZNF32, PRELID2, TNPO1, TNNI3, EFEMP2, FIS1, TBC1D23, CIAPIN1, FAIM2, CCDC198,
CIDEC, FSCN3, MCM5, NDUFB2, LRRN4CL, MPPE1, BCOR, NCOA4, NAT10, CD4, TRIP4, EIF2AK3, OR10V1, ANKRD35, SNRPA1, ZNF583, ADAM19, MCC, CYCS, COL14A1, TMEM184B, LAMA3, STX2, MYC, ZSCAN22,
MSANTD3, HSD3B2, PKMYT1, FOXD3, RHOG, CFDP1, KATNIP, NOP9, FXYD3, FARSA, MRPL10, CYP51A1, HP, HEPH, SNAPC3, HORMAD2, MDFIC, VSX1, DNAJB4, PPM1K, ZBTB12, ERAS, PTGFR, IL2RA, COX10,
POR, TIMM17A, TMEM14C, NFATC2, SLC13A2, BHMT2, PAN3, ADAMTS5, IQCH, SLC44A1, ZNF770, MED18, SRPRB, ST3GAL6, CLEC5A, FBRS, PPARG, UPK3BL1, NAPRT, DPP8, DPP9, HGS, GPX2, TBX21, LETMD1,
BCL2L15, ZFTRAF1, CGRRF1, TMEM43, TMIE, OSM, ANKRD11, KDM2B, PCYOX1L, TSHZ1, ASIC5, TCF19, COPS7A, DDX10, RPAIN, IQCB1, LCMT2, LIFR, FAM13C, LAMTOR3, VARS1, IFI16, CHRNA7, KRT73, LYNX1,
ATIC, NEFL, TBC1D16, CYGB, ALDOA, SLC7A6, ETFRF1, PTPN21, MSTO1, PSMD7, UBE2C, C8orf58, KMT2C, BCO1, LOC101929327, GPHN, RPL6, TREX1, IKBKB, SIGLEC1, CIMAP2, MYO18A, ALG2, GTPBP8, ORMDL3,
PNPO, PRIMPOL, FZD9, PFDN4, AGTR1, APBB1, MTHFD2, HSPB1, TYR, UBE2M, NEMP1, TNFSF14, TOP2A, SYAP1, SLC30A9, MRPL33, GNG7, LAMA1, FLII, CD248, PAK2, NDUFB3, PRKAB1, PDGFA, SLC10A5,
MOSPD1, RNASEH2C, ARHGAP21, CHMP3, F2RL3, TFF1, SURF1, PAPOLA, GJD2, SIN3B, NT5DC1, IKBKG, EHF, STAM, SNX8, DEPP1, SGCG, C2CD4A, SUGT1, TOR4A, CYP2E1, FAM90A1, EIF3I, ARHGAP22, HR,
PLG, PRMT9, STC2, MSH2, CDS2, RIPK1, KCNC4, COL9A1, LRRC72, SH3TC1, MAP1B, NR2C2AP, SPATA16, PJVK, SMARCE1, COL12A1, GPATCH2, AASDHPPT, IL33R, C5orf63, BTNL9, SPRTN, FBXO42, ACACB, RYR2,
OCIAD1, MCRS1, STAP1, MYH11, MYO1C, SDR16C5, APLP1, CDC20, ARHGEF19, LPAR3, NELFB, CNTN2, NRBP1, TMEM86B, FITM2, MSMO1, GPHB5, TFEB, TOB2, PIGX, ATG7, MYCT1, MTF1, TNXB, NECAP1,
ZFP90, METTL6, BUD23, SNURF, ACLY, SYNJ1, B4GALT6, MYB, TIMP4, P3H4, ASAP2, RPP14, GUCY2D, SIGLECL1, METRN, CIZ1, IZUMO1, PRKAR1A, CNKSR1, COL7A1, MRFAP1, NT5C1B, ATP6V1E1, CCL1

Low expression (292):
FAM174A, TEX38, UNC93A, UAP1L1, SAXO5, TRPC3, SLC39A1, SEMA4C, SLC15A3, ADAMTS9, EIF3L, RHOBTB2, PRSS33, OR10W1, SMOX, TMEM212, MICOS10, SEMA3G, SLCO2A1, CNTROB, MAN1A2, ZNF717, DRC10, RTL6, CASP7,
HIF3A, CNOT10, PCDHGC3, MYOD1, FXR2, ANAPC16, SSPN, TEX36, CNPY4, GLI3, ILK, RDH5, MDM4, UCN3, LY6G6C, PATZ1, AGO3, TFAP2D, ANKK1, FBXL5, SPATA2, C1orf174, CYC1, YPEL2, NR2C2,
SH3KBP1, ADARB2, DNMBP, CCDC117, ZNF471, TMEM237, STK38, MFRP, NME7, FSHR, ACAD8, YTHDF3, MPV17L2, CLPX, GARIN1B, DPY19L3, PMM2, KCTD14, GRK3, CCDC28A, RUFY4, TSPYL1, XYLT2, NR2F1, ZNF76,
NR3C2, ERG, PPP1R15B, SKAP2, CSGALNACT1, BEX4, KLF6, DDX31, IFT38, MAST3, CCN5, NDEL1, LRIT1, WDR26, HNRNPK, ERGIC1, FNDC8, HEPHL1, APPL2, GOLGA2, AP3B1, PIGC, ATXN7L1, SLC6A20, ACOX1,
SAR1A, SP3, PDP2, LAMA4, FSCN1, SYNE2, EFCAB5, ZNF648, GALNT15, ARL6IP5, DOT1L, WIZ, C12orf57, PSMG3, RBM18, PPRC1, ARFGAP3, HIF1A, MORC4, CUEDC1, STX5, SNAI1, FKRP, ADCY6, PDX1,
RING1, RSBN1, SH3RF3, CCL20, KRT40, AKR1C4, DNAL4, RNASE12, CPSF7, CCNY, PABPC4L, CPNE5, OR9A2, TFCP2L1, UTP18, LANCL3, PRSS57, KBTBD2, BMP2, MCRIP1, RIPK3, TMEM64, TFAP2C, PNMA2, AMIGO3,
SUPT5H, APOB, ADNP2, GRIP1, SAP130, HDAC4, FAM110D, ADGRD1, KDM4B, ARFGAP2, API5, EVC, DMAC1, ZEB2, NCOA3, NGRN, CTSG, NELL2, SCIN, FAM234B, KHSRP, LACC1, EIF5A, RANBP1, FAH,
LOC102723903, SNX15, NLGN2, RAMP2, RICTOR, PHF13, ZNF664, CAMSAP2, ZMYND8, ARMC10, RARG, SPHK2, SRP68, UTP15, GJB2, SAMD5, FCSK, NUDT16L1, GATA3, ALG3, PDCD4, CBLL1, TOLLIP, POMGNT1, GPR3,
DESI2, ARHGAP44, PLAGL1, SDCCAG8, RMI1, DRD1, FYN, PRDM14, C7, FMNL3, DRAM1, ZNF267, TMEM108, SLITRK3, SUN1, PSMD3, NLGN3, PTAR1, SHISAL1, NECTIN2, CSRNP3, MPV17, DSTYK, MFSD11, PGPEP1L,
CDK17, CILK1, RNF215, PM20D1, BTBD7, GIGYF2, FRMD4A, AKNA, PTBP1, YEATS4, LURAP1, FUCA1, RNH1, TMED10, RRAS, DDR2, RNF6, EEF1G, PTPDC1, CXCL6, PNISR, SGMS1, KREMEN1, XCL1, PABPN1L,
SLC30A1, MIX23, TGS1, PLEKHM3, NRARP, CLMN, CREG1, PISD, DEUP1, EXD2, METTL8, ACSBG1, ZPLD1, IGF2R, RDH10, KLF5, IYD, VPS37D, RPGR, EXT2, KCNG3, TAFA2, BOP1, RPL31, OR51I2,
DNM1, LSR, PARP12, ITCH, DOCK5, EPHA6, KLRG1, ALDH6A1, PTDSS1, ZBTB42, WDR17, SETDB1, SENP2, CHD3, HEY1, ARID4A, CCDC138
